GO term: ascospore-type prospore-specific spindle pole body remodeling
Species: Schizosaccharomyces pombe
Database: Gene Ontology annotations
Description: A spindle pole body (SPB) organization process that takes place during the second meiotic division during ascospore formation and results in the structural reorganization of the SPB; includes the recruitment of sporulation-specific proteins to the outer plaque to form the meiotic outer plaque (MOP).
Identifier: GO:0031322
Synonyms: ascospore-type prospore-specific spindle pole body remodelling; forespore specific spindle pole body remodeling; forespore-specific spindle pole body remodeling; prospore-specific spindle pole body remodeling; sporulation-specific spindle pole body remodeling
Parent terms: is a meiotic cell cycle process; part of microtubule cytoskeleton organization; part of ascospore-type prospore assembly
Aspect: biological process
Evidence codes: IMP mutant phenotype; NAS non-traceable author statement

Genes annotated directly (6):
- spo15 (mitotic and meiotic spindle pole body protein, gamma tubulin complex linker-related Spo15): involved in, IMP PMID:10639340
- spo7 (ArfGEF Spo7): involved in, IMP PMID:21775631
- spo2 (protein Spo2): involved in, IMP PMID:18367542
- spo13 (protein Spo13): involved in, IMP PMID:18367542
- dms1 (protein Dms1): involved in, NAS
- cam1 (calmodulin): involved in, IMP PMID:20833892
